Organism: Homo sapiens
Source: miEAA, GO Annotations indirect mature

microRNAs (159):
hsa-miR-495-5p hsa-miR-24-3p hsa-miR-296-3p hsa-miR-6747-5p hsa-miR-887-5p hsa-miR-2114-3p hsa-miR-5693 hsa-miR-342-5p hsa-miR-455-3p hsa-miR-3689a-3p hsa-miR-6799-5p hsa-miR-6755-3p hsa-miR-8485 hsa-miR-6819-5p hsa-miR-6875-3p hsa-miR-619-3p hsa-miR-197-5p hsa-miR-450a-1-3p hsa-miR-4452 hsa-miR-5683 hsa-miR-329-3p hsa-miR-6876-5p hsa-miR-1827 hsa-let-7i-5p hsa-miR-4701-3p
hsa-miR-383-5p hsa-miR-650 hsa-miR-340-5p hsa-miR-4717-3p hsa-miR-4728-5p hsa-miR-30a-5p hsa-miR-3612 hsa-miR-6736-5p hsa-miR-6776-5p hsa-let-7c-5p hsa-miR-2681-5p hsa-miR-603 hsa-miR-202-3p hsa-miR-1249-5p hsa-miR-30c-2-3p hsa-miR-6890-5p hsa-miR-26b-5p hsa-miR-8053 hsa-miR-1910-3p hsa-miR-6833-3p hsa-miR-3122 hsa-miR-6771-5p hsa-let-7e-5p hsa-miR-3689b-3p hsa-miR-4500
hsa-miR-1249-3p hsa-miR-4284 hsa-miR-4458 hsa-miR-6086 hsa-miR-6511a-5p hsa-miR-21-5p hsa-miR-181b-2-3p hsa-miR-4743-5p hsa-miR-3126-5p hsa-miR-378g hsa-miR-6499-3p hsa-miR-335-5p hsa-miR-30c-1-3p hsa-miR-1288-5p hsa-miR-4738-3p hsa-miR-4477a hsa-miR-6871-5p hsa-miR-1273h-5p hsa-miR-4476 hsa-let-7g-5p hsa-miR-4676-5p hsa-miR-6516-5p hsa-miR-4668-5p hsa-let-7a-5p hsa-miR-6818-3p
hsa-miR-6717-5p hsa-miR-383-3p hsa-miR-7977 hsa-miR-181b-3p hsa-miR-6812-5p hsa-miR-377-5p hsa-miR-608 hsa-miR-6785-5p hsa-miR-100-5p hsa-miR-6732-3p hsa-miR-4717-5p hsa-miR-5692a hsa-miR-6861-5p hsa-miR-4455 hsa-miR-4664-5p hsa-miR-542-3p hsa-miR-362-3p hsa-miR-425-3p hsa-miR-3194-5p hsa-miR-6823-3p hsa-miR-6858-3p hsa-miR-6875-5p hsa-miR-1294 hsa-miR-6513-5p hsa-miR-6797-5p
hsa-miR-1229-5p hsa-miR-6737-5p hsa-miR-33a-5p hsa-miR-3674 hsa-miR-1262 hsa-miR-3179 hsa-let-7f-5p hsa-miR-3614-5p hsa-miR-1224-3p hsa-miR-655-3p hsa-miR-504-5p hsa-miR-3941 hsa-miR-106a-5p hsa-miR-6788-5p hsa-miR-4643 hsa-miR-142-3p hsa-miR-375-3p hsa-miR-30b-3p hsa-miR-6742-3p hsa-miR-4703-3p hsa-miR-6746-5p hsa-miR-7106-5p hsa-miR-7851-3p hsa-let-7d-5p hsa-let-7c-3p
hsa-miR-4710 hsa-miR-4789-3p hsa-miR-6780a-5p hsa-miR-4537 hsa-miR-3529-3p hsa-miR-3689c hsa-miR-34a-5p hsa-miR-6883-5p hsa-miR-3913-5p hsa-miR-3202 hsa-miR-575 hsa-miR-6726-3p hsa-miR-4777-3p hsa-miR-4651 hsa-miR-8065 hsa-miR-4680-3p hsa-miR-374c-5p hsa-miR-98-5p hsa-miR-4768-5p hsa-miR-4420 hsa-miR-574-5p hsa-miR-5589-3p hsa-miR-3686 hsa-let-7b-5p hsa-miR-3658
hsa-miR-1306-5p hsa-miR-27a-5p hsa-miR-149-3p hsa-miR-4746-3p hsa-miR-4802-3p hsa-miR-298 hsa-miR-6779-5p hsa-miR-3132 hsa-miR-6809-3p

microRNA set: antifungal innate immune response (GO:0061760)
